Organism: Homo sapiens
Source: miEAA, miRPathDB GO Biological process mature

microRNAs (3):
hsa-miR-222-3p, hsa-miR-495-3p, hsa-miR-153-3p

microRNA set: response to copper ion
